# Breast_Harvell08_308genes

Organism: Homo sapiens
Source: GeneSigDB
Tissue: Breast
Study organism: Human
Platform: affy_U133Plus2
Source paper: PMID 18338247, SuppTable4A1

Supplemental Table 4A Genes expressed higher in Nonresponders compared to Responders

Genes (215):
RP11-218M22.1, METTL2A, WNT7B, UNC45A, RACGAP1, PHC3, AURKA, KIF4A, TK1, MAL2, CD58, ARL6IP6, TPX2, FANCD2, MCEMP1, RP11-127O4.3, RP11-322F10.2, CCNE1, KIF14, MELK, TYMS, SKA1, SLC5A3, RUVBL1, CYP2C9,
KIF15, VEGFA, BRAF, RIF1, SLC19A1, KIF2C, DLGAP5, RRM2, AKR1A1, SLC20A2, KPNA2, SPAG5, ZNF367, C3orf52, ID2, CCNA2, TOM1L1, SKA3, C4B, AC004538.3, NCAPG, STYXL1, CENPF, IFT70B, KATNAL1,
ZNF567, PRLR, RGMB, UBE2T, MDM2, ESPL1, TROAP, CXADR, NARF, CCNB2, MIF, MARK1, HMGB3, LRRIQ3, SLC50A1, MCM6, PCLAF, OPCML, RP5-1061H20.3, NOX4, ANKEF1, CCND1, ALYREF, SRPK2, KIAA1549L,
CRABP2, PPFIA1, TESMIN, RP4-569M23.2, TRIM24, H2AC25, PLAUR, FADS1, CHEK1, KIF23, EZH2, PPEF1, ZWINT, MCM4, DQX1, LMNB1, PLXNA3, OR7E2P, MREG, JPT1, PKD2L1, MCM8, NEBL, CLRN1-AS1, ATAD2,
AL442635.1, CDCP1, RGS16, UHRF1, GINS1, SGO2, CLDN3, TOP2A, SHCBP1, SKA2, P4HB, TRIP13, SLC22A24, TRIM11, MAP3K13, PUS7, ARNT2, ACTL10, RPL39L, FCRL4, RET, AL121809.1, FANCI, PMAIP1, RBM33,
IDH2, WNK3, NUSAP1, NETO1, ACKR2, SPP1, STX6, CST6, DENR, HNRNPAB, PCSK6, GINS2, PRC1, LSM4, CENPU, ATP11B, HAPLN1, GTSE1, ERBIN, PTTG1, EDEM3, TICAM2, FBXO45, HPS1, AC133561.1,
OIP5, LIN28A, SUV39H2, RP11-378J18.3, SMG1, CDK1, HOXD1, DSCC1, PNPLA4, FANCC, FKBP4, CCDC6, NCBP1, VSTM2A, KRT8, CENPM, STRN, SLC29A2, TMEM52B, TFRC, RP11-298C3.2, RMI1, CENPI, GJB2, NEMP1,
RRN3P3, HMMR, CDC6, GPSM2, CDH8, IQGAP3, LAT2, FOXQ1, TRIM59, PGK1, AC092296.1, DTL, FIRRM, ING1, ANLN, FEN1, LINC01644, MKI67, THNSL2, TP53BP1, LLGL2, YIPF6, MCM10, SDS, ASPM,
HEATR3, CSF2, CADM1, KRABD5, RNF213, ASF1B, SOX11, CAP2, SIM2, NCAPG2, P2RX2, CCNB1, PTPRF, NET1, BHLHE40
